FBXL19 (F-box and leucine rich repeat protein 19)
Homo sapiens, ChEA3 tissue library, cervix

Content: genes co-expressed with the factor in samples of this tissue

Co-expressed genes (300):
TP53I13 LZTS2 SLC4A2 PNPLA2 BAHCC1 JMJD8 CASKIN2 SIX5 DAGLA CEP131 BAHD1 WDR24 IRF2BP1 TMEM102 RP5-1187M17.10 H1-10 PPP1R35 ZNF598 CAPN15 TRABD WDR81 HSF1 AC010646.3 LMF2 ATXN7L3
LIMS2 RNF126 RNF166 PCBP4 ERF FLYWCH1 DCAF15 ABHD8 SAPCD2 RIPOR1 NAPRT ATG4D REXO1 SLC75A1 STUB1 TEPSIN IER5L CCDC61 ARHGEF19 NR2F6 RPUSD1 CORO1B GFER SBF1 NUBP2
HDAC10 E4F1 SSBP4 HIC2 AMPD2 PGP MRTFA SIPA1 RHOT2 KLC2 ZDHHC8 TMEM132A BRAT1 BOK GRK6 ZBTB45 ABHD17A TRIM47 PIM3 RP11-822E23.6 RAC3 RFNG RELT STRN4 PNPLA6
ALG12 METRN GPS1 CLIC3 RASSF7 TBL3 PRR12 SLC25A22 TRIP6 PDLIM7 SPSB3 PPP1R9B UBALD1 SLC49A3 DVL1 ZNF628 GUK1 ZBTB7B FAM53B ATP13A2 NSMF RPS6KB2 LRFN4 ADAMTSL5 FBXW5
AP5Z1 DEF8 SACK1H STK11IP RNF123 MRPL38 TMC6 MPND ZNF316 ADAT3 CSNK1G2 FBRS TMEM259 ABTB2 RHBDL1 CIC TNK1 GRAMD1A DAPK3 MIIP RAB11FIP5 TSPAN4 WDR18 SMTN FBXO31
PPP1R16A KREMEN2 RP11-613E4.5 KLHL17 DGKQ PGAP6 DUS1L RAB11FIP3 HGS ARHGDIA SLC25A39 AMH SLC2A4RG NME3 FASTK ZNF593 HRC BCAR1 DGAT1 AGAP2 GAS2L1 SLC25A10 RBM38 PLEKHH3 BIN1
MC1R MCRIP2 DCXR YDJC SHARPIN ROGDI PIGQ PLEKHF1 GCAT MED15 OPLAH PNKP HYAL2 CRAMP1 HCFC1 MAPK7 GAL3ST2 ZC3H3 LMNTD2 SORBS3 MTA1 SLC52A2 FBXL15 NCLN OGFOD2
TEDC2 LIME1 RNPEPL1 OGFR LRCH4 KLF16 ARMC5 NDOR1 SLC25A1 REPIN1 EGLN2 CTDSP1 PRMT2IP PPFIA3 CTU2 HAGHL SNAPC2 EPOP TRAF7 ABCB8 NDUFA11 SYNGR2 COMTD1 BAX BBC3
DMPK EEIG1 CBARP ASPNAT SPNS1 CLCN7 FURIN GLI4 AMDHD2 HES4 N4BP3 SGSM3 MAZ SLC39A13 MAPK12 FUT7 F12 PPP1R12C GRIN1 SHANK3 SIGIRR CHTF18 CD151 CDR2L AXIN1
CIMAP1B CTNS SELENOO TOMM40 FZD9 ADM5 PAQR4 PKDCC TMUB1 EGFL7 SBNO2 DNASE1L2 PPP6R2 RUSC1 CHMP1A SCAF1 MAP3K10 EPS8L2 PCYT2 LDHD FSCN2 CAPN10 NUDT22 RIN1 PTOV1
ARL6IP4 SLC10A3 EML3 DHH MAP2K7 ESPN FAM222A CCDC154 ICAM5 NT5C GALK1 PIP5K1C HDAC7 FBXL6 CDC42EP1 MLST8 FAM53A AP1B1 BCL9L IP6K1 GTF2IP13 EMILIN3 TSPO PCSK4 TENT5B
ZFPM1 NUDT14 PRR7 RP11-313M3.1 PKMYT1 CORO7 DPP7 PKN3 PICK1 LRRC45 SNRNP70 SCYL1 SLC16A3 TMEM115 ZNF205 SCRIB MXD4 UNC119 HSPA12B ESS2 MIB2 STRA13 METTL26 RHBDF1 CFAP410
